Sorafenib
Homo sapiens, DSigDB

Evidence: approved drug, PubChem bioassay activity

Targets (112):
- PDGFRB (platelet derived growth factor receptor beta): Kd 0.037 uM; Kd 0.041 uM
- MAP3K20 (mitogen-activated protein kinase kinase kinase 20): Kd 0.0063 uM
- MYO3B (myosin IIIB): Kd 7.1 uM
- EPHA7 (EPH receptor A7): Kd 0.67 uM; Kd 5.3 uM
- LYN (LYN proto-oncogene, Src family tyrosine kinase): Kd 3.0 uM
- EPHA3 (EPH receptor A3): Kd 1.9 uM; Kd 6.4 uM
- RAF1 (Raf-1 proto-oncogene, serine/threonine kinase): IC50 0.04 uM; IC50 0.045 uM; Kd 0.23 uM; IC50 0.37 uM
- EPHB1 (EPH receptor B1): Kd 1.7 uM; Kd 3.0 uM
- TGFBR2 (transforming growth factor beta receptor 2): Kd 6.9 uM
- NTRK2 (neurotrophic receptor tyrosine kinase 2): Kd 2.1 uM
- NTRK3 (neurotrophic receptor tyrosine kinase 3): Kd 0.6 uM
- MAP4K5 (mitogen-activated protein kinase kinase kinase kinase 5): Kd 1.6 uM; Kd 1.7 uM
- PDGFRA (platelet derived growth factor receptor alpha): Kd 0.062 uM
- GMNN (geminin DNA replication inhibitor): Potency 8.4144 uM
- MAPK11 (mitogen-activated protein kinase 11): Kd 0.2 uM; Kd 0.23 uM
- RET (ret proto-oncogene): Kd 0.0074 uM; Kd 0.013 uM; Kd 0.022 uM; Kd 0.039 uM
- TNIK (TRAF2 and NCK interacting kinase): Kd 7.9 uM
- JAK3 (Janus kinase 3): Kd 7.3 uM
- DDR2 (discoidin domain receptor tyrosine kinase 2): Kd 0.0066 uM
- MAP3K19 (mitogen-activated protein kinase kinase kinase 19): Kd 0.099 uM
- MKNK2 (MAPK interacting serine/threonine kinase 2): Kd 0.13 uM; Kd 0.25 uM
- MAP4K1 (mitogen-activated protein kinase kinase kinase kinase 1): Kd 4.8 uM
- AURKC (aurora kinase C): Kd 0.21 uM
- MYLK2 (myosin light chain kinase 2): Kd 1.3 uM; Kd 5.4 uM
- MAP4K4 (mitogen-activated protein kinase kinase kinase kinase 4): Kd 4.8 uM
- FGR (FGR proto-oncogene, Src family tyrosine kinase): Kd 7.8 uM
- TAOK3 (TAO kinase 3): Kd 2.7 uM
- CDK5 (cyclin dependent kinase 5): Kd 6.2 uM; Kd 8.3 uM
- FLT3 (fms related receptor tyrosine kinase 3): IC50 0.0032 uM; Kd 0.0045 uM; Kd 0.011 uM; Kd 0.013 uM
- CSF1R (colony stimulating factor 1 receptor): Kd 0.028 uM
- KDR (kinase insert domain receptor): Ki 2.1e-05 uM; Ki 0.00012 uM; IC50 0.00016 uM; IC50 0.00106 uM
- CDK17 (cyclin dependent kinase 17): Kd 1.6 uM
- ABL1 (ABL proto-oncogene 1, non-receptor tyrosine kinase): Kd 0.13 uM; Kd 0.16 uM; Kd 0.17 uM; Kd 0.23 uM
- CDK2 (cyclin dependent kinase 2): Kd 8.7 uM
- CDK7 (cyclin dependent kinase 7): Kd 0.14 uM
- HIPK1 (homeodomain interacting protein kinase 1): Kd 3.3 uM
- MAP2K1 (mitogen-activated protein kinase kinase 1): IC50 3.3 uM
- EPHX2 (epoxide hydrolase 2): IC50 0.012 uM
- EPHA8 (EPH receptor A8): Kd 0.96 uM; Kd 2.4 uM
- PLK4 (polo like kinase 4): Kd 3.4 uM; Kd 4.5 uM
- MKNK1 (MAPK interacting serine/threonine kinase 1): Kd 0.23 uM
- STK36 (serine/threonine kinase 36): Kd 3.8 uM; Kd 5.4 uM
- MAPK12 (mitogen-activated protein kinase 12): Kd 7.6 uM; Kd 9.9 uM
- BRAF (B-Raf proto-oncogene, serine/threonine kinase): IC50 0.046 uM; IC50 0.0762 uM; IC50 0.1 uM; IC50 0.114 uM
- EPHA5 (EPH receptor A5): Kd 0.36 uM; Kd 3.5 uM
- MUSK (muscle associated receptor tyrosine kinase): Kd 0.13 uM
- LIMK1 (LIM domain kinase 1): Kd 1.6 uM; Kd 2.2 uM
- AURKA (aurora kinase A): IC50 3.8 uM
- EZH2 (enhancer of zeste 2 polycomb repressive complex 2 subunit)
- CIT (citron rho-interacting serine/threonine kinase): Kd 6.2 uM
- STK10 (serine/threonine kinase 10): Kd 0.14 uM; Kd 0.15 uM
- NTRK1 (neurotrophic receptor tyrosine kinase 1): Kd 3.6 uM; Kd 6.3 uM
- EPHB4 (EPH receptor B4): Kd 1.8 uM; Kd 3.9 uM
- FYN (FYN proto-oncogene, Src family tyrosine kinase): Kd 8.4 uM
- TAOK2 (TAO kinase 2): Kd 0.54 uM
- AXL (AXL receptor tyrosine kinase): Kd 4.5 uM
- LCK (LCK proto-oncogene, Src family tyrosine kinase): Kd 2.7 uM; Kd 6.9 uM
- TIE1 (tyrosine kinase with immunoglobulin like and EGF like domains 1): Kd 0.068 uM
- MAPK13 (mitogen-activated protein kinase 13): Kd 6.6 uM
- HCK (HCK proto-oncogene, Src family tyrosine kinase): Kd 8.5 uM
- EPHA6 (EPH receptor A6): Kd 0.24 uM; Kd 0.37 uM
- MYLK3 (myosin light chain kinase 3): Kd 9.6 uM
- FRK (fyn related Src family tyrosine kinase): Kd 0.44 uM; Kd 0.51 uM
- MAPK14 (mitogen-activated protein kinase 14): IC50 0.0842 uM; IC50 0.0848 uM; Kd 0.26 uM; Kd 0.37 uM
- YES1 (YES proto-oncogene 1, Src family tyrosine kinase): Potency 27.4038 uM; Potency 34.4993 uM
- MERTK (MER proto-oncogene, tyrosine kinase): Kd 3.6 uM
- CDK3 (cyclin dependent kinase 3): Kd 3.8 uM
- CDKL2 (cyclin dependent kinase like 2): Kd 0.13 uM
- TNNI3K (TNNI3 interacting kinase): Kd 0.28 uM
- DDR1 (discoidin domain receptor tyrosine kinase 1): Kd 0.0015 uM
- EPHA1 (EPH receptor A1): Kd 3.1 uM
- EPHB2 (EPH receptor B2): Kd 1.9 uM
- RPS6KA1 (ribosomal protein S6 kinase A1)
- MAP2K5 (mitogen-activated protein kinase kinase 5): Kd 0.19 uM
- FLT4 (fms related receptor tyrosine kinase 4): Kd 0.016 uM; Kd 0.095 uM
- SLK (STE20 like kinase): Kd 1.0 uM; Kd 1.6 uM
- RPS6KA6 (ribosomal protein S6 kinase A6): Kd 7.5 uM
- CDK14 (cyclin dependent kinase 14): Kd 2.9 uM
- AURKB (aurora kinase B): Kd 0.44 uM
- TEK (TEK receptor tyrosine kinase): Kd 2.1 uM; Kd 3.0 uM
- TDP1 (tyrosyl-DNA phosphodiesterase 1): Potency 3.1623 uM; Potency 5.6234 uM
- NLK (nemo like kinase): Kd 0.64 uM
- TNK1 (tyrosine kinase non receptor 1): Kd 2.3 uM
- SRMS (src-related kinase lacking C-terminal regulatory tyrosine and N-terminal myristylation sites): Kd 9.8 uM
- RIPK2 (receptor interacting serine/threonine kinase 2): Kd 1.3 uM; Kd 2.9 uM; IC50 3.6 uM
- TTK (TTK protein kinase): Kd 3.5 uM
- FLT1 (fms related receptor tyrosine kinase 1): Kd 0.031 uM
- CDK19 (cyclin dependent kinase 19): Kd 0.25 uM
- ABL2 (ABL proto-oncogene 2, non-receptor tyrosine kinase): Kd 1.3 uM; Kd 2.9 uM
- FGFR2 (fibroblast growth factor receptor 2): Kd 2.7 uM
- KIT (KIT proto-oncogene, receptor tyrosine kinase): Kd 0.016 uM; Kd 0.018 uM; Kd 0.02 uM; Kd 0.025 uM
- FGFR3 (fibroblast growth factor receptor 3): Kd 4.2 uM; Kd 5.9 uM
- HIPK3 (homeodomain interacting protein kinase 3): Kd 0.44 uM
- MAP3K7 (mitogen-activated protein kinase kinase kinase 7): Kd 0.69 uM
- MAPK15 (mitogen-activated protein kinase 15): Kd 0.046 uM
- HIPK4 (homeodomain interacting protein kinase 4): Kd 0.0033 uM
- LIMK2 (LIM domain kinase 2): Kd 9.6 uM
- HIPK2 (homeodomain interacting protein kinase 2): Kd 1.7 uM
- PTPN6 (protein tyrosine phosphatase non-receptor type 6)
- CLK1 (CDC like kinase 1): Kd 7.5 uM
- CDK15 (cyclin dependent kinase 15): Kd 2.9 uM
- FGFR1 (fibroblast growth factor receptor 1): Kd 2.5 uM; Kd 2.8 uM
- DYRK3 (dual specificity tyrosine phosphorylation regulated kinase 3)
- EPHA2 (EPH receptor A2): Kd 2.0 uM; Kd 4.8 uM
- MAPK9 (mitogen-activated protein kinase 9): Kd 3.6 uM; Kd 7.4 uM
- STK33 (serine/threonine kinase 33): Kd 2.4 uM
- CDKL3 (cyclin dependent kinase like 3): Kd 0.49 uM
- EPHA4 (EPH receptor A4): Kd 1.3 uM; Kd 3.0 uM
- TAOK1 (TAO kinase 1): Kd 3.1 uM
- EPHB6 (EPH receptor B6): Kd 0.24 uM
- CDK8 (cyclin dependent kinase 8): Kd 0.31 uM
- STK16 (serine/threonine kinase 16)
